Cell type: Pulmonary alveolar type II cells
Species: Homo sapiens
Database: PanglaoDB
Organ: Lungs
Germ layer: Endoderm

Canonical markers (38):
IRX1, SFTA2, EGFL6, S100G, INMT, ADGRF5, CTNND1, IL1B, PGC, PIGR, CXCL2, CEBPA, GRK2, LRG1, SLC34A2, NAPSA, CRLF1, ABCD3, SFTPB, LAMP3, MUC1, LPCAT1, NRN1, AGER, CLDN18,
DDX3Y, SOAT1, SFTPD, NKX2-1, PPBP, PPP1R14C, RUNX3, SFTPC, ABCA3, SFTPA1, ETV5, CXCR2, CD36

Other markers (1):
- SDC1 (syndecan 1)
